Organism: Candida dubliniensis CD36
Source: Gene Ontology annotations
Aspect: biological process
Evidence codes: IEA electronic annotation

Genes annotated directly (3):
- GYP8 (Gyp8p): acts upstream of or within, IEA
- TSC2 (Tsc2p): acts upstream of or within, IEA
- BEM2 (Bem2p): acts upstream of or within, IEA

GO term: positive regulation of GTPase activity
Any process that activates or increases the activity of a GTPase.
Identifier: GO:0043547
Synonyms: up regulation of GTPase activity; up-regulation of GTPase activity; upregulation of GTPase activity
Parent terms: is a regulation of GTPase activity; is a positive regulation of hydrolase activity
